Organism: Homo sapiens
Source: Human Reference Atlas ASCT+B tables
Organ: spinal cord
References: https://doi.org/10.1016/j.neuron.2023.01.007

Gene markers (3):
PDYN, PROX1, RORB

Cell type: Dorsal Inhibitory Neuron 8, spinal cord
Located in: lumbar spinal cord dorsal horn
